# CCUUCCC

Organism: Homo sapiens
Source: miEAA, miRBase Seed family mature

microRNAs (1):
hsa-miR-6734-3p
